Set: GOBP_PURINE_DEOXYRIBONUCLEOSIDE_MONOPHOSPHATE_METABOLIC_PROCESS
Species: Homo sapiens
Database: MSigDB 2026.2.Hs, GO biological process
Description: purine deoxyribonucleoside monophosphate metabolic process
Exact source: GO:0009170

Members (15):
- ADA (adenosine deaminase)
- ADK (adenosine kinase)
- DCK (deoxycytidine kinase)
- DGUOK (deoxyguanosine kinase)
- DNPH1 (2'-deoxynucleoside 5'-phosphate N-hydrolase 1)
- GDA (guanine deaminase)
- GUK1 (guanylate kinase 1)
- NT5C (5', 3'-nucleotidase, cytosolic)
- NT5C1A (5'-nucleotidase, cytosolic IA)
- NT5C2 (5'-nucleotidase, cytosolic II)
- NT5DC4 (5'-nucleotidase domain containing 4)
- NT5M (5',3'-nucleotidase, mitochondrial)
- PNP (purine nucleoside phosphorylase)
- TK2 (thymidine kinase 2)
- XDH (xanthine dehydrogenase)
